Organism: Mus musculus
Source: MouseCyc, ConsensusPathDB

Genes (2):
- Gda (guanine deaminase)
- Xdh (xanthine dehydrogenase)

Pathway: guanosine nucleotides degradation III
